# dipeptide transport

Organism: Mus musculus
Source: Gene Ontology annotations
Aspect: biological process
Evidence codes: IMP mutant phenotype; ISO sequence orthology

The directed movement of a dipeptide, a combination of two amino acids by means of a peptide (-CO-NH-) link, into, out of or within a cell, or between cells, by means of some agent such as a transporter or pore.

Genes annotated directly (1):
- Slc15a2 (solute carrier family 15 (H+/peptide transporter), member 2): involved in, IMP (has target start location blood; has target end location kidney; has input dipeptide) PMID:17452417; IMP (has target start location cerebrospinal fluid; has target end location blood; has input dipeptide) PMID:17452417; IMP (has target start location choroid plexus; has target end location cerebrospinal fluid; has input dipeptide; has target start location cerebral cortex; has target end location cerebrospinal fluid) PMID:17452417; ISO

Further genes annotated to more specific terms (5):
Slc15a3, Mfsd1, Slc7a11, Slc15a1, Slc15a4

Identifier: GO:0042938
Parent terms: is a oligopeptide transport
Child terms with annotated genes: dipeptide transmembrane transport (6)
